# immunodeficiency 40

Organism: Rattus norvegicus
Source: Alliance of Genome Resources disease annotations
Evidence codes: IEA electronic annotation

A combined T cell and B cell immunodeficiency characterized by reduced T-cell number and function, with variable defects in B-cell and NK-cell function resulting in onset in early childhood of invasive bacterial and viral infections that has material basis in homozygous or compound heterozygous mutation in the DOCK2 gene on chromosome 5q35.1.

Associated genes (1):
- Dock2 (dedicator of cytokinesis 2): implicated via orthology, IEA based on DOCK2 (Hsa)

Identifier: DOID:0111951
Synonyms: DOCK2 deficiency; IMD40
Parent terms: is a autosomal recessive disease; is a combined T cell and B cell immunodeficiency
